Disease: Hallermann-Streiff syndrome
Species: Homo sapiens
Database: Orphanet rare diseases and associated genes
Description: Hallermann-Streiff syndrome is a rare genetic syndrome characterized mainly by head and facial abnormalities such as bird-like facies (with beak-shaped nose and retrognathia), hypoplastic mandible, brachycephaly with frontal bossing, dental abnormalities (e.g. absence of teeth, natal teeth, supernumerary teeth, severe agenesis of permanent teeth, enamel hypoplasia) hypotrichosis, various ophthalmic disorders (e.g. congenital cataracts, bilateral microphthalmia, ptosis, nystagmus) and atrophy of skin (especially around the center of face and nose) as well as telangiectasia and proportionate short stature. Intellectual disability is reported in some cases.
Identifier: ORPHA:2108
Parent terms: is a Slender bone dysplasia; is a Malformation syndrome with short stature; is a Ectodermal dysplasia syndrome; is a Multiple congenital anomalies/dysmorphic syndrome-intellectual disability; is a Premature aging; is a Genetic multiple congenital anomalies/dysmorphic syndrome-intellectual disability; is a Craniofacial anomaly with cataract; is a Genetic malformation syndrome with short stature

Associated genes (1):
- CHD6 (chromodomain helicase DNA binding protein 6): disease-causing germline mutation(s) (loss of function), PMID:34021162
